# cough

Organism: Homo sapiens
Source: Harmonizome dataset GeneRIF Biological Term Annotations
Set type: biological term
Association: gene-biological term associations from literature-supported statements describing functions of genes
Measurement: association by literature curation

A sudden, audible expulsion of air from the lungs through a partially closed glottis, preceded by inhalation. (Human Phenotype Ontology, HP_0012735)

Genes (14):
TRPV4 IL4 NGF MPZ SFTPA1 BDKRB2 PTGS2 CALCA ACE TRPV1 TAC1 ABO TLR2 SFTPC
